Neoplasm of the rectum
Homo sapiens, Human Phenotype Ontology gene annotations

Identifier: HP:0100743
Synonyms: Rectal tumor; Rectal tumour
Parent terms: is a Abnormal rectum morphology; is a Neoplasm of the large intestine
Child terms with annotated genes: Rectal polyposis (6); Colorectal polyposis (17)

Genes with this phenotype in their diseases (34):
- MDM2 (MDM2 proto-oncogene): Li-Fraumeni syndrome (ORPHA:524, very rare)
- SDHB (succinate dehydrogenase complex iron sulfur subunit B): Gastrointestinal stromal tumor (ORPHA:44890, occasional)
- STK11 (serine/threonine kinase 11): Peutz-Jeghers syndrome (ORPHA:2869, occasional)
- CHEK2 (checkpoint kinase 2): Familial colorectal cancer Type X (ORPHA:440437, frequent); Li-Fraumeni syndrome (ORPHA:524, very rare)
- POLE (DNA polymerase epsilon, catalytic subunit): Familial colorectal cancer Type X (ORPHA:440437, frequent); Polymerase proofreading-related polyposis (ORPHA:447877, occasional)
- PDGFRA (platelet derived growth factor receptor alpha): Gastrointestinal stromal tumor (ORPHA:44890, occasional)
- PMS2 (PMS1 homolog 2, mismatch repair system component): Lynch syndrome (ORPHA:144, frequent)
- KRAS (KRas proto-oncogene, GTPase): Lynch syndrome (ORPHA:144, frequent)
- SEMA4A (semaphorin 4A): Familial colorectal cancer Type X (ORPHA:440437, frequent)
- AXIN2 (axin 2): AXIN2-related polyposis (ORPHA:401911, occasional)
- MLH1 (mutL homolog 1): Lynch syndrome (ORPHA:144, frequent)
- SDHC (succinate dehydrogenase complex subunit C): Gastrointestinal stromal tumor (ORPHA:44890, occasional)
- TGFBR2 (transforming growth factor beta receptor 2): Lynch syndrome (ORPHA:144, frequent)
- ATM (ATM serine/threonine kinase): Familial colorectal cancer Type X (ORPHA:440437, frequent)
- PRKAR1A (protein kinase cAMP-dependent type I regulatory subunit alpha): Carney complex (ORPHA:1359, very rare)
- MSH3 (mutS homolog 3): MSH3-related polyposis (ORPHA:480536, frequent)
- PIK3CA (phosphatidylinositol-4,5-bisphosphate 3-kinase catalytic subunit alpha): Lynch syndrome (ORPHA:144, frequent)
- MUTYH (mutY DNA glycosylase): Familial colorectal cancer Type X (ORPHA:440437, frequent)
- MSH2 (mutS homolog 2): Lynch syndrome (ORPHA:144, frequent)
- EPCAM (epithelial cell adhesion molecule): Lynch syndrome (ORPHA:144, frequent)
- BMPR1A (bone morphogenetic protein receptor type 1A): Hereditary mixed polyposis syndrome (ORPHA:157794, occasional); Familial colorectal cancer Type X (ORPHA:440437, frequent)
- CDKN2A (cyclin dependent kinase inhibitor 2A): Li-Fraumeni syndrome (ORPHA:524, very rare)
- BRCA2 (BRCA2 DNA repair associated): Familial colorectal cancer Type X (ORPHA:440437, frequent)
- PDE11A (phosphodiesterase 11A): Carney complex (ORPHA:1359, very rare)
- GREM1 (gremlin 1, DAN family BMP antagonist): Hereditary mixed polyposis syndrome (ORPHA:157794, occasional)
- NPAT (nuclear protein, coactivator of histone transcription): Familial colorectal cancer Type X (ORPHA:440437, frequent)
- SDHA (succinate dehydrogenase complex flavoprotein subunit A): Gastrointestinal stromal tumor (ORPHA:44890, occasional)
- PMS1 (PMS1 homolog 1, mismatch repair system component): Lynch syndrome (ORPHA:144, frequent)
- TP53 (tumor protein p53): Li-Fraumeni syndrome (ORPHA:524, very rare)
- MSH6 (mutS homolog 6): Lynch syndrome (ORPHA:144, frequent); mismatch repair cancer syndrome 3 (OMIM:619097)
- RPS20 (ribosomal protein S20): Familial colorectal cancer Type X (ORPHA:440437, frequent)
- KIT (KIT proto-oncogene, receptor tyrosine kinase): Gastrointestinal stromal tumor (ORPHA:44890, occasional)
- NTHL1 (nth like DNA glycosylase 1): NTHL1-related polyposis (ORPHA:454840, frequent)
- POLD1 (DNA polymerase delta 1, catalytic subunit): Familial colorectal cancer Type X (ORPHA:440437, frequent); Polymerase proofreading-related polyposis (ORPHA:447877, occasional)

Further genes annotated to more specific terms (8):
PTEN, APC, ALK, DICER1, KEAP1, SMAD4, RNF43, ENG
